Mercury Poisoning, Nervous System
Homo sapiens, Harmonizome dataset CTD Gene-Disease Associations

Link: http://ctdbase.org/detail.go?type=disease&acc=MESH:D020262
Set type: disease
Association: gene-disease associations by manual literature curation
Measurement: association by literature curation

Genes (24):
JUN, MAPK3, FOS, MAPK1, CASP9, G6PD, FN1, BDNF, NOS2, TP53, BCL2, CASP3, HSPA5, GCLC, GFAP, IL6, SLC1A3, HMOX1, CAT, BAX, TXNRD1, CHST6, CYP1A1, MMP9
